# RP11-342K6.1

Organism: Homo sapiens
Source: miEAA, NPInter mature

microRNAs (19):
hsa-miR-6884-5p, hsa-miR-15b-5p, hsa-miR-323a-3p, hsa-miR-320b, hsa-miR-320d, hsa-miR-543, hsa-miR-431-5p, hsa-miR-30b-3p, hsa-miR-182-3p, hsa-miR-30d-3p, hsa-miR-539-3p, hsa-miR-30e-3p, hsa-miR-212-5p, hsa-miR-103a-2-5p, hsa-miR-320c, hsa-miR-4429, hsa-miR-135b-5p, hsa-miR-9-5p, hsa-miR-16-1-3p
